GO term: monopolin complex
Species: Aspergillus nidulans FGSC A4
Database: Gene Ontology annotations
Description: A protein complex required for clamping microtubule binding sites, ensuring orientation of sister kinetochores to the same pole (mono-orientation) during meiosis I. In the yeast S. cerevisiae this complex consists of Csm1p, Lrs4p, Hrr25p and Mam1p; in S. pombe Psc1 and Mde4 have been identified as subunits.
Identifier: GO:0033551
Parent terms: is a protein-containing complex; part of kinetochore
Aspect: cellular component
Evidence codes: IBA biological aspect of ancestor; IEA electronic annotation

Genes annotated directly (1):
- ANIA_07048 (putative chromosome segregation protein (Pcs1)): part of, IBA; IEA
